GO term: positive regulation of myoblast fusion
Species: Sus scrofa
Database: Gene Ontology annotations
Description: Any process that activates or increases the frequency, rate or extent of myoblast fusion.
Identifier: GO:1901741
Synonyms: up regulation of myoblast fusion; up-regulation of myoblast fusion; upregulation of myoblast fusion
Parent terms: is a positive regulation of syncytium formation by plasma membrane fusion; is a regulation of myoblast fusion
Regulates: positively regulates myoblast fusion
Aspect: biological process
Evidence codes: IBA biological aspect of ancestor; IEA electronic annotation

Genes annotated directly (1):
- SCGB3A1 (secretoglobin family 3A member 1): involved in, IBA

Genes annotated directly: involved in, IEA (4):
- ADGRB1 (adhesion G protein-coupled receptor B1)
- MYOD1 (myogenic differentiation 1)
- CD53 (CD53 molecule)
- EHD2 (EH domain containing 2)
